# PMC6359771-13020 2019 225 MOESM2 ESM.xlsx-down-Unnamed 1

Organism: Homo sapiens
Source: Enrichr library Rummagene signatures
Set type: gene sets mined from supplementary tables of open-access papers
Resource: https://rummagene.com/

Labelled down (488):
ACBD5, ADGRG5, AGAP1, AGER, AHNAK, AIF1, ALOX15, ANXA1, ANXA2, ANXA2P2, AP3M1, APOBEC3B, APOBEC3D, APOBEC3F, APOBEC3G, APOBEC3H, ARCN1, ARHGDIB, ARL11, ARL6IP5, ARRDC3, ASF1A, ASNSD1, ASTE1, ATP5F1C,
ATP5MK, ATP5PB, AVIL, B3GAT3, BATF, BAZ1B, BBOF1, BBS10, BIN2, BLOC1S2, BLZF1, BST2, BTLA, BUD13, BZW2, C1QBP, CALM1, CAPNS2, CASP8, CASP8AP2, CBX1, CCDC117, CCDC125, CCDC142, CCDC71,
CCM2, CCR5, CCT4, CCT5, CCT6A, CD101, CD160, CD180, CD2, CD244, CD27, CD33, CD3D, CD3E, CD40LG, CD48, CD52, CDC16, CDC5L, CEBPE, CEP162, CEP19, CGAS, CISD3, CISH,
CLDN9, CLK2, CMC4, CMTM2, CNTRL, COA5, COA6, COMMD6, COMMD8, COXFA4, CRNKL1, CSNK1G3, CSTA, CSTB, CTR9, CTSW, CWC22, CX3CR1, CYB561D1, DAPP1, DBI, DDX1, DDX23, DDX55, DENND2D,
DEXI, DHRS9, DIDO1, DNASE1, DSN1, DYRK2, EDRF1, EEF1B2, EIF1AD, EIF2S1, EIF3E, EIF4B, EIF5B, ELP3, EOMES, EPRS1, ERAP1, ESCO1, ESD, ESF1, EVI2B, EXOC1, EXOSC3, FAM111A, FAM43A,
FAM78A, FASLG, FCRL6, FGD2, FGL2, FH, FOXN2, FRG1, GAPT, GBP1, GBP2, GBP3, GGCT, GIMAP1, GIMAP4, GIMAP6, GIMAP7, GIMAP8, GIN1, GLIPR1, GLRX, GOLGA5, GON7, GPATCH1, GPATCH11,
GPR18, GTF2E1, GTF3A, GZMA, GZMB, GZMH, GZMK, H1-2, H1-3, H1-4, HDAC1, HHEX, HIF1AN, HMGCR, HMGN2, HMGN3, HMOX2, HOMEZ, HSD17B11, HSP90B1, HSP90B2P, HSPA8, HTATSF1, HVCN1, ICMT,
ID3, IGSF6, IL16, IL1B, IL27RA, IL5RA, INIP, INO80E, ITPA, IWS1, JAML, KARS1, KBTBD7, KCNE3, KCNJ2, KCNK6, KCTD12, KCTD7, KIF20B, KIN, KLHL9, KLRG1, KRCC1, LAIR1, LAIR2,
LAMTOR2, LAMTOR4, LARP4, LDHB, LEO1, LLPH, LRIF1, LSM7, LST1, LTA, LTV1, M6PR, MAK16, MAT2A, MDP1, MED8, MESD, METTL18, MGME1, MICA, MICB, MLX, MNDA, MPHOSPH10, MPHOSPH8,
MRFAP1, MRFAP1L1, MRPL17, MRPL24, MRPL44, MRPL50, MRPL58, MRPS18B, MRPS26, MRPS31, MS4A6A, MS4A6E, MT1X, MT2A, MTERF1, MTHFS, MTIF2, MTIF3, MYCBP, MYCL, MYCLP1, MYL12A, MYL12B, N4BP2L2, NAT1,
NAT2, NAXD, NCBP2, NCBP2L, NDUFAF1, NDUFB1, NIFK, NIP7, NIPSNAP1, NLRC3, NMI, NOL12, NOL7, NSFL1C, NSL1, NUP43, OGG1, OLIG1, ORMDL2, PAQR8, PAXX, PBDC1, PCID2, PCYOX1L, PEDS1,
PEDS1-UBE2V1, PGM2, PHF11, PIK3R6, PLEKHJ1, PMM2, PMVK, PNRC2, POLR2K, POLR3GL, PPIB, PPID, PPP1R21, PPP1R8, PRKACB, PRMT6, PRP4K, PRPF19, PRR5L, PSIP1, PSME2, PTGDR, PTGDR2, PTGR3, PYHIN1,
PYURF, RAD50, RANBP6, RARS1, RBBP4, RBM12B, RBM18, RBM48, RBP7, RECQL, RGS14, RHOU, RIGI, RIMOC1, RINL, RMI1, RNASE6, RNASEL, RNASET2, RNF20, RNF25, RNPC3, RPAP3, RPL10A, RPL14,
RPL17, RPL23, RPL23A, RPL26, RPL26L1, RPL29, RPL34, RPL36A, RPL36AL, RPL39, RPL5, RPL6, RPL7, RPL9, RPP38, RPS18, RPS19, RPS20, RPS24, RPS27A, RPS6, RPS7, RRM2B, RRS1, RSBN1L,
RSKR, RTP4, RWDD3, S100A10, SCIMP, SDAD1, SEC62, SELENOF, SEPTIN1, SIGLEC14, SIGLEC5, SIGLEC6, SIGMAR1, SIRAL1, SIRPB1, SIRPG, SLAMF6, SLC30A1, SLC35A1, SLC35B2, SLC35B3, SLC60A2, SLC7A6, SLFN5, SLTM,
SMG8, SMIM15, SMIM3, SMN1, SMN2, SNRPC, SNRPD2, SNRPE, SNX11, SOWAHD, SP4, SRFBP1, SRP19, SRP72, SSR3, STAM2, STAP1, STK4, STX7, SURF6, TAS2R3, TAS2R4, TASL, TENT5A, TFB1M,
TGS1, THAP1, THYN1, TIMM29, TIPE2, TMED2, TMEM106A, TMEM223, TMEM229B, TMEM252, TMEM42, TMEM60, TMEM79, TMOD2, TMSB10, TNFSF10, TP53RK, TRAF3IP3, TRIB2, TRIM21, TRIM27, TRIM34, TRIM52, TRIM56, TRIP11,
TRMT13, TRMT6, TSLIG3A, TSTD1, TTC16, TTC22, TTC9, TTF1, TUT1, TXNDC9, TYW3, UFM1, UPF2, UQCRQ, USO1, UTP14A, UTP14C, UTP23, UTP3, VAMP1, VPS54, VPS72, WDR53, WDR5B, WIPF2,
XAF1, XCL1, XCL2, XPA, XPO1, XTBD1, YJEFN3, YTHDF3, YWHAH, ZC3H13, ZFP3, ZKSCAN3, ZKSCAN4, ZKSCAN7, ZNF146, ZNF182, ZNF189, ZNF217, ZNF22, ZNF322, ZNF397, ZNF431, ZNF436, ZNF512, ZNF557,
ZNF558, ZNF580, ZNF623, ZNF646, ZNF664, ZNF770, ZNF780A, ZNF780B, ZNF786, ZNF830, ZNF852, ZNF878, ZRANB2

Study: PMC6359771
